# abnormal female urethra morphology

Organism: Mus musculus
Source: Mouse Genome Informatics, Mammalian Phenotype annotations of single-gene genotypes

any structural anomaly of the short and relatively simple female fibromuscular tubular canal which extends from the urinary bladder outlet to the perineum adjacent to the anterior wall of the vagina, and opens in the vestibule of the vagina posterior to the clitoris and anterior to the vaginal orifice; small mucus urethral glands (Skene's glands) open along its entire length and drain into a single paraurethral duct, which empties at the lateral margin of the external urethral orifice: its epithelial lining changes from transitional epithelium at the bladder end to non-keratinizing stratified squamous epithelium distally

Genes whose perturbation gives this phenotype (2):
- Hoxa13 (homeobox A13): Hoxa13<Hd>/Hoxa13<Hd> PMID:10569982
- Gata5 (GATA binding protein 5): Gata5<tm1Eno>/Gata5<tm1Eno> PMID:10866681

Identifier: MP:0011780
Synonyms: abnormal urethra feminina morphology; abnormal urethra muliebris morphology
Parent terms: is a abnormal urethra morphology
